LY404187
Homo sapiens, Probes & Drugs

Targets (4):
- GRIA2 (glutamate ionotropic receptor AMPA type subunit 2): allosteric modulator; biochemical pActivity 6.82; cellular pActivity 5.84
- GRIA1 (glutamate ionotropic receptor AMPA type subunit 1): allosteric modulator; biochemical pActivity 5.25; cellular pActivity 5.25
- GRIA4 (glutamate ionotropic receptor AMPA type subunit 4): allosteric modulator; biochemical pActivity 6.68; cellular pActivity 6.38
- GRIA3 (glutamate ionotropic receptor AMPA type subunit 3): allosteric modulator; biochemical pActivity 5.78; cellular pActivity 5.78
